# sulpiride

Organism: Rattus norvegicus
Source: DrugCentral

Targets (5):
- Drd1 (dopamine receptor D1): pKi 5.8; gpcr
- Drd2 (dopamine receptor D2): pKd 8.82; gpcr
- Drd3 (dopamine receptor D3): pKi 5.8; gpcr
- Drd4 (dopamine receptor D4): pKi 5.8; gpcr
- Drd5 (dopamine receptor D5): pKi 5.8; gpcr
